GO term: adenine deaminase activity
Species: Candida albicans SC5314
Database: Gene Ontology annotations
Description: Catalysis of the reaction: adenine + H+ + H2O = hypoxanthine + NH4+.
Identifier: GO:0000034
Parent terms: is a hydrolase activity, acting on carbon-nitrogen (but not peptide) bonds, in cyclic amidines; is a deaminase activity
Aspect: molecular function
Evidence codes: IBA biological aspect of ancestor

Genes annotated directly (1):
- AAH1 (adenine deaminase): enables, IBA
